Organism: Mus musculus
Source: Enrichr library MGI Mammalian Phenotype 2017
Set type: genes associated with a phenotype

Genes (16):
- Rpgrip1 (retinitis pigmentosa GTPase regulator interacting protein 1)
- Sema4a (sema domain, immunoglobulin domain (Ig), transmembrane domain (TM) and short cytoplasmic domain, (semaphorin) 4A)
- Tulp1 (TUB like protein 1)
- Pde6a (phosphodiesterase 6A, cGMP-specific, rod, alpha)
- Crx (cone-rod homeobox)
- Arl6 (ADP-ribosylation factor-like 6)
- Prph2 (peripherin 2)
- Lpcat1 (lysophosphatidylcholine acyltransferase 1)
- Ahi1 (Abelson helper integration site 1)
- Arl3 (ADP-ribosylation factor-like 3)
- Pde6b (phosphodiesterase 6B, cGMP, rod receptor, beta polypeptide)
- Rho (rhodopsin)
- Rs1 (retinoschisis (X-linked, juvenile) 1 (human))
- Oat (ornithine aminotransferase)
- Clcn7 (chloride channel, voltage-sensitive 7)
- Mitf (melanogenesis associated transcription factor)

Gene set: MP:0008585 absent photoreceptor outer segment
